Organism: Mus musculus
Source: miEAA, GO Annotations indirect mature

microRNAs (5):
- mmu-miR-17-5p
- mmu-miR-541-5p
- mmu-miR-15a-5p
- mmu-miR-7b-5p
- mmu-miR-24-3p

microRNA set: presynaptic endosome (GO:0098830)
